# NR1H3 (nuclear receptor subfamily 1 group H member 3)

Organism: Homo sapiens
Source: UniBind robust binding sites
Method: ChIP-seq peaks with a well-placed motif match, within 1000 bases of a transcription start site; from most of the collection's experiments

Genes with a site, most supported first (40):
RNU5E-1, AL021155.5, DDR2, FAM107B, KIAA1217, OLMALINC, ENSG00000289301, THRSP, TMEM135, ENSG00000289832, LPCAT3, WSB2, ENSG00000259521, SLTM, SREBF1, AC010969.1, CYP26B1, PDK1, ENSG00000225205, ALDH7A1P2, LOC124904972, ABCG1, RNA5SP492, LOC730668, DENND6A,
DENND6A-DT, AC131956.2, ACSL1, ENSG00000285831, TILRLS, ZBED3-AS1, AC008840.1, ENSG00000280104, GFOD1, FCF1P10, STXBP5-AS1, AP000428.1, AL359182.1, ABCA1, CT70
